Organism: Danio rerio
Source: Gene Ontology annotations
Aspect: biological process
Evidence codes: IBA biological aspect of ancestor; IEA electronic annotation

Genes annotated directly (4):
- si:ch211-112c15.8 (si:ch211-112c15.8): involved in, IEA
- tnfrsf18 (tumor necrosis factor receptor superfamily, member 18): involved in, IEA
- traf2b (Tnf receptor-associated factor 2b): involved in, IEA; IBA
- traf2a (Tnf receptor-associated factor 2a): involved in, IEA

Genes annotated directly: involved in, IBA (6):
- chuk (component of inhibitor of nuclear factor kappa B kinase complex)
- ikbkb (inhibitor of nuclear factor kappa B kinase subunit beta)
- nsmaf (neutral sphingomyelinase (N-SMase) activation associated factor)
- tnfrsf11a (tumor necrosis factor receptor superfamily, member 11a, NFKB activator)
- traf1 (TNF receptor-associated factor 1)
- txndc17 (thioredoxin domain containing 17)

GO term: tumor necrosis factor-mediated signaling pathway
The series of molecular signals initiated by tumor necrosis factor binding to its receptor on the surface of a cell, and ending with the regulation of a downstream cellular process, e.g. transcription.
Identifier: GO:0033209
Synonyms: tumor necrosis factor-mediated signalling pathway
Parent terms: is a cytokine-mediated signaling pathway; part of cellular response to tumor necrosis factor
